Organism: Mus musculus
Source: Gene Ontology annotations
Aspect: molecular function
Evidence codes: ISO sequence orthology

Genes annotated directly: enables, ISO (8):
- Cyp4a10 (cytochrome P450, family 4, subfamily a, polypeptide 10)
- Cyp4a12a (cytochrome P450, family 4, subfamily a, polypeptide 12a)
- Cyp4a12b (cytochrome P450, family 4, subfamily a, polypeptide 12B)
- Cyp4a14 (cytochrome P450, family 4, subfamily a, polypeptide 14)
- Cyp4a29 (cytochrome P450, family 4, subfamily a, polypeptide 29)
- Cyp4a30b (cytochrome P450, family 4, subfamily a, polypeptide 30b)
- Cyp4a31 (cytochrome P450, family 4, subfamily a, polypeptide 31)
- Cyp4a32 (cytochrome P450, family 4, subfamily a, polypeptide 32)

GO term: 16-hydroxypalmitate dehydrogenase activity
Catalysis of the reaction: 16-hydroxypalmitate + NADP = H+ + 16-oxo-palmitate + NADPH.
Identifier: GO:0103002
Parent terms: is a oxidoreductase activity, acting on the CH-OH group of donors, NAD or NADP as acceptor
